Organism: Schizosaccharomyces pombe
Source: PomBase single-locus phenotype annotations

Genes whose perturbation gives this phenotype (1):
- cgs1: cgs1-1 (unknown, Not assayed or wild type, Enzyme assay data) PMID:1657594

Phenotype: decreased cAMP-dependent protein kinase activity
A molecular function phenotype in which the observed rate of cAMP-dependent protein kinase activity is decreased.
Identifier: FYPO:0004264
Synonyms: reduced cAMP-dependent protein kinase activity
Parent terms: is a decreased catalytic activity; is a abnormal protein kinase activity
